# positive regulation of calcineurin-mediated signaling

Organism: Homo sapiens
Source: Harmonizome dataset GO Biological Process Annotations 2025
Set type: biological process
Association: gene-biological process associations from curated gene annotations
Measurement: association by literature curation

Genes (20):
AKAP5 AKAP6 C10orf71 CAMTA1 CHERP CHP2 CIB1 CLEC7A IGF1 LACRT LMCD1 PPP3CA PPP3CB PPP3CC PPP3R1 PPP3R2 PTBP1 SLC9A1 SPPL3 TNF

Link: http://amigo.geneontology.org/amigo/term/GO:0106058
